Fish Oils
Homo sapiens, Harmonizome dataset CTD Gene-Chemical Interactions

Link: http://ctdbase.org/detail.go?type=chem&acc=D005395
Set type: chemical
Association: gene-chemical associations by manual literature curation
Measurement: association by literature curation

Genes (28):
NFE2L2 IL1B MPO KEAP1 HPGD PDGFRB ELOVL6 TNFSF11 NOS3 MAPK9 CCL2 PPARA SREBF1 ADIPOQ ERBB2 MAPK1 PTGS2 TGFB1 IL6 ELOVL5 ACTA2 ALPI TNF PPARG TNFRSF11B
MAPK8 RELA MAPK3
